# absorption of visible light

Organism: Gallus gallus
Source: Gene Ontology annotations
Aspect: biological process
Evidence codes: IBA biological aspect of ancestor; IDA direct assay; IEA electronic annotation; ISS sequence or structural similarity

The reception of a (visible light) photon by a cell, visible light being defined as having a wavelength within the range 380-780 nm.

Genes annotated directly (7):
- OPN1LW (opsin 1 (cone pigments), long-wave-sensitive (color blindness, protan)): involved in, IDA PMID:6295811; IBA
- OPNP (opsin, pineal): involved in, IDA (has participant 11-cis-retinal) PMID:7969427; IBA
- OPN1SW (opsin 1 (cone pigments), short-wave-sensitive (violet cone opsin)): involved in, IDA PMID:22571736; IBA
- OPN1MSW (opsin, green sensitive (rhodopsin-like)): involved in, IDA PMID:22571736; IBA
- RHO (rhodopsin): involved in, IBA; IEA; ISS
- OPN5 (opsin 5): involved in, IDA (has input 11-cis-retinal) PMID:21135214; IDA PMID:22348098
- OPN2SW (blue sensitive cone opsin): involved in, IDA PMID:22571736; IBA

Identifier: GO:0016038
Parent terms: is a light absorption
